Talin messenger RNA (TLN1 mRNA)
Therapeutic Target Database, literature-reported target

Gene: TLN1
Synonyms: Talin-1 (mRNA); TLN (mRNA); KIAA1027 (mRNA)
Class: mRNA target
Function: High molecular weight cytoskeletal protein concentrated at regions of cell-substratum contact and, in lymphocytes, at cell-cell contacts. Probably involved in connections of major cytoskeletal structures to the plasma membrane.

Drugs by highest clinical status
Investigative: ISIS 109116; ISIS 109111; ISIS 109113; ISIS 109114; ISIS 109112; ISIS 109110; ISIS 109115
